# language disorder

Organism: Drosophila melanogaster
Source: Alliance of Genome Resources disease annotations
Evidence codes: IEA electronic annotation

A communication disorder that involves the processing of linguistic information.

Associated genes (10):
- Arpc4 (Actin-related protein 2/3 complex, subunit 4): implicated via orthology, IEA based on ARPC4 (Hsa)
- Ca-alpha1T (Ca[2+]-channel protein alpha[[1]] subunit T): implicated via orthology, IEA based on CACNA1I (Hsa)
- CCT3 (Chaperonin containing TCP1 subunit 3): implicated via orthology, IEA based on CCT3 (Hsa)
- Dop2R (Dopamine 2-like receptor): implicated via orthology, IEA based on DRD2 (Hsa)
- FoxP (Forkhead box P): implicated via orthology, IEA based on FOXP2 (Hsa)
- GABA-B-R1 (metabotropic GABA-B receptor subtype 1): implicated via orthology, IEA based on GABBR1 (Hsa)
- GluRIA (Glutamate receptor IA): implicated via orthology, IEA based on GRIA2 (Hsa)
- GluRIB (Glutamate receptor IB): implicated via orthology, IEA based on GRIA2 (Hsa)
- Taf8 (TBP-associated factor 8): implicated via orthology, IEA based on TAF8 (Hsa)
- Ube4A (Ubiquitination factor E4A): implicated via orthology, IEA based on UBE4A (Hsa)

Further genes annotated to more specific terms (16):
- ago (archipelago)
- Ca-alpha1D (Ca[2+]-channel protein alpha[[1]] subunit D)
- CG17528 (uncharacterized protein)
- Chd3 (Chd3)
- Dnaaf4 (Dynein axonemal assembly factor 4)
- eEF1delta (eukaryotic translation elongation factor 1 delta)
- MED16 (Mediator complex subunit 16)
- Mi-2 (Mi-2)
- mute (muscle wasted)
- Nrx-IV (Neurexin IV)
- Orai (orai)
- rols (rolling pebbles)
- sick (sickie)
- sif (still life)
- Stim (Stromal interaction molecule)
- Tnpo (Transportin)

Identifier: DOID:93
Synonyms: acquired language disorder; acquired language disorders; language disorders
Parent terms: is a communication disorder
Child terms with annotated genes: Li-Takada-Miyake syndrome (1); neurodevelopmental disorder with thin corpus callosum, hypotonia, and absent language (1); dyslexia (5); Language Development Disorders (11)
